Organism: Mus musculus
Source: Alliance of Genome Resources disease annotations
Evidence codes: IEA electronic annotation; TAS traceable author statement

Associated genes (1):
- Gli3 (GLI-Kruppel family member GLI3): implicated, TAS (Gli3<tm1Urt>) PMID:11978771 | implicated via orthology, IEA based on GLI3 (Hsa)

Further genes annotated to more specific terms (1):
- Gli2 (GLI-Kruppel family member GLI2)

Disease: Pallister-Hall syndrome
A syndrome that is characterized by hypothalamic hamartoma, pituitary dysfunction, central polydactyly, and visceral malformations and has material basis in autosomal dominant heterozygous mutation in the GLI3 gene on chromosome 7p14.
Identifier: DOID:9248
Synonyms: CAVE complex; Cerebroacrovisceral Early Lethality Complex; Hypothalamic Hamartoblastoma, Hypopituitarism, Imperforate Anus, and Postaxial Polydactyly; Hypothalamic Hamartoblastoma Syndrome; hypothalamic hamartoblastoma syndromes; PHS
Parent terms: is a autosomal dominant disease; is a polydactyly; is a syndrome; is a hamartoma; is a hypothalamic neoplasm; is a Multiple Abnormalities
Child terms with annotated genes: Culler-Jones syndrome (1)
